microRNA set: SLC2A8
Species: Homo sapiens
Database: miEAA, miRTarBase mature

microRNAs (31):
hsa-miR-1249-5p, hsa-miR-1587, hsa-miR-3135b, hsa-miR-3620-5p, hsa-miR-3652, hsa-miR-3943, hsa-miR-4323, hsa-miR-4430, hsa-miR-4492, hsa-miR-4498, hsa-miR-4510, hsa-miR-4656, hsa-miR-4675, hsa-miR-4741, hsa-miR-5001-5p, hsa-miR-5089-5p, hsa-miR-548m, hsa-miR-5587-3p, hsa-miR-6127, hsa-miR-6129, hsa-miR-6130, hsa-miR-6133, hsa-miR-619-5p, hsa-miR-6506-5p, hsa-miR-6515-5p,
hsa-miR-6769a-3p, hsa-miR-6797-5p, hsa-miR-6807-5p, hsa-miR-6829-5p, hsa-miR-6835-3p, hsa-miR-762
